# U2 snRNP binding

Organism: Rattus norvegicus
Source: Gene Ontology annotations
Aspect: molecular function
Evidence codes: IDA direct assay; IEA electronic annotation; ISO sequence orthology

Binding to a U2 small nuclear ribonucleoprotein particle.

Genes annotated directly (2):
- Snrpb (small nuclear ribonucleoprotein polypeptides B and B1): enables, IDA PMID:8371979
- Strap (serine/threonine kinase receptor associated protein): enables, IEA; ISO

Identifier: GO:1990447
Parent terms: is a snRNP binding
